GO term: negative regulation of small GTPase mediated signal transduction
Species: Homo sapiens
Database: Gene Ontology annotations
Description: Any process that stops, prevents, or reduces the frequency, rate or extent of small GTPase mediated signal transduction.
Identifier: GO:0051058
Synonyms: down regulation of small GTPase mediated signal transduction; down-regulation of small GTPase mediated signal transduction; downregulation of small GTPase mediated signal transduction; negative regulation of small GTPase-mediated signal transduction
Parent terms: is a regulation of small GTPase mediated signal transduction; is a negative regulation of intracellular signal transduction
Regulates: negatively regulates small GTPase-mediated signal transduction
Child terms with annotated genes: negative regulation of ARF protein signal transduction (1); negative regulation of Rac protein signal transduction (5); negative regulation of Rho protein signal transduction (21); negative regulation of Ras protein signal transduction (23)
Aspect: biological process
Evidence codes: IBA biological aspect of ancestor; IDA direct assay; IEA electronic annotation; IMP mutant phenotype

Genes annotated directly (10):
- CYRIB (CYFIP related Rac1 interactor B): involved in, IMP PMID:30250061; IMP PMID:31285585; IEA
- SH3BP1 (SH3 domain binding protein 1): involved in, IMP PMID:22891260; IMP PMID:24841563; IMP PMID:26465210; IBA; 1 more
- ARHGAP12 (Rho GTPase activating protein 12): involved in, IMP PMID:26465210
- CSNK1E (casein kinase 1 epsilon): involved in, IDA (occurs in dopaminergic neuron; part of non-canonical Wnt signaling pathway) PMID:23109420; IEA
- SLIT2 (slit guidance ligand 2): involved in, IDA PMID:16439689
- WNK1 (WNK lysine deficient protein kinase 1): acts upstream of or within, IMP (occurs in T cell; part of cellular response to chemokine; part of chemokine (C-X-C motif) ligand 12 signaling pathway; occurs in T cell; part of T cell receptor signaling pathway) PMID:27400149
- ARHGAP25 (Rho GTPase activating protein 25): involved in, IMP PMID:26465210; IBA
- BARGIN: involved in, IMP PMID:23223568; IBA; IEA
- CGNL1 (cingulin like 1): involved in, IMP PMID:22891260
- CD2AP (CD2 associated protein): involved in, IMP PMID:22891260

Genes annotated directly: involved in, IBA (5):
- ARHGAP17 (Rho GTPase activating protein 17)
- ARHGAP22 (Rho GTPase activating protein 22)
- ARHGAP29 (Rho GTPase activating protein 29)
- ARHGAP45 (Rho GTPase activating protein 45)
- GMIP (GEM interacting protein)

Further genes annotated to more specific terms (49):
CHORDC1 SYNGAP1 SPRY1 ITGA3 MFN2 ARHGAP44 CUL3 RASAL1 HEG1 EPHB2 PPP2CB STAMBP RASA4B SPRY3 RASA2 ABL2 SCAI RIPOR1 RIPOR2 KCTD10 FBP1 RASAL3 GIT1 MIR21 ARHGAP24
TNFAIP1 LZTR1 FLCN ARHGAP35 DAB2IP WNT4 RASA3 DLC1 KCTD13 CTBP1 MIR223 NUP62 STMN3 RASIP1 SPRY4 MAPKAP1 TGFB2 ARHGAP30 CCDC125 RASA4 SPRY2 MYOC MIR29B1 KANK1
